# alcohol dehydrogenase (nadp+) activity

Organism: Homo sapiens
Source: Harmonizome dataset GO Molecular Function Annotations
Set type: molecular function
Association: gene-molecular function associations from curated gene annotations
Measurement: association by literature curation

Genes (12):
AKR1A1 AKR1C1 AKR1C2 RDH11 DHRS3 ALDH3A1 RDH10 AKR1C3 RDH8 AKR7A2 ADH4 AKR1B1

Link: http://amigo.geneontology.org/amigo/term/GO:0008106
